microRNA set: positive regulation of histone phosphorylation
Species: Homo sapiens
Database: miEAA, miRPathDB GO Biological process mature

microRNAs (4):
hsa-miR-18a-5p hsa-miR-148a-3p hsa-miR-376c-3p hsa-miR-101-3p
